GO term: ethanolaminephosphotransferase activity
Species: Caenorhabditis elegans
Database: Gene Ontology annotations
Description: Catalysis of the reaction: CDP-ethanolamine + 1,2-diacylglycerol = CMP + a phosphatidylethanolamine.
Identifier: GO:0004307
Parent terms: is a CDP-alcohol phosphatidyltransferase activity
Aspect: molecular function
Evidence codes: IBA biological aspect of ancestor

Genes annotated directly (3):
- ept-1 (EthanolaminePhosphoTransferase 1 homolog): enables, IBA
- cept-1 (diacylglycerol cholinephosphotransferase): enables, IBA
- cept-2 (diacylglycerol cholinephosphotransferase): enables, IBA
